Gene list: extraction
Species: Homo sapiens
Database: Harmonizome dataset GeneRIF Biological Term Annotations
Set type: biological term
Association: gene-biological term associations from literature-supported statements describing functions of genes
Measurement: association by literature curation

Genes (28):
GOSR1, AZF1, SERPINE1, MGMT, GOSR2, AQP1, S100A11, IDE, BDNF, SCARB1, INS, CLN6, ADIPOQ, VCP, ABCC1, ARHGDIA, MEFV, RHOA, SLC39A14, TG, F5, ABCA1, TRPM4, HBB, SEL1L,
SLC22A6, ATXN3, DERL1
